Organism: Homo sapiens
Source: miEAA, NPInter mature

microRNAs (1):
- hsa-miR-22-3p

microRNA set: mm9 circ 009056
